Relations of Homo sapiens MCTS2 in curated interaction databases, through Pathway Commons

MCTS2 interacts with RAF1 (BioGRID) [PMID 36244648].